Gene set: GOBP_INTRINSIC_APOPTOTIC_SIGNALING_PATHWAY_BY_P53_CLASS_MEDIATOR
Species: Homo sapiens
Database: MSigDB 2026.2.Hs, GO biological process
Description: intrinsic apoptotic signaling pathway by p53 class mediator
Exact source: GO:0072332

Members (68):
IFI16, MYC, AEN, ATAD5, CASP6, POU4F1, BCL2, PTTG1IP, MUC1, MDM2, BCL2L12, POU4F2, TP63, PDCD5, KDM1A, TAF9B, BOK, PPEF1, TP73, MARCHF7, MIR186, RPS7, MIR21, MSX1, PPP1R13B,
CD44, DYRK2, BAG6, PPP2R5C, STK11, PML, SIRT1, TP53BP1, UBB, USP28, FHIT, JMY, MYBBP1A, ZNF385B, TP53, TAF9, BCL3, RRP8, MIF, PRKN, SNW1, CD74, PHLDA3, PYCARD, TRIAP1,
EIF5A, HINT1, ARMC10, PDK2, TP53BP2, ING2, CDIP1, MDM4, HIPK1, DDX5, HIPK2, EP300, PMAIP1, RPS27L, RPL26, TMEM109, ZNF385A, DDIT4
